# notochordal cancer

Organism: Homo sapiens
Source: Harmonizome dataset DISEASES Text-mining Gene-Disease Association Evidence Scores
Set type: disease
Association: gene-disease associations from automated text-mining of biomedical literature
Measurement: association by text-mining

An embryonal cancer and bone cancer and mesenchymal cell neoplasm that is located_in the notochord. (Human Disease Ontology, DOID_3303)

Genes (132):
TMEM144 PDGFRB MET KRT8 ALG11 KRT7 MTAP SMARCB1 ENO2 CDKN2B EGFR S100P MTOR VIM PDGFRA CD24 GFAP UCHL3 UGDH RAB38 SYP PTEN TNFRSF9 CDH2 CDH1
LGALS3 KRT20 VAMP8 ONECUT3 DLEC1 EIF4EBP1 PIR PDGFB MFGE8 KRT84 CELSR3 IVD EWSR1 MMP19 AKT1 TFE3 TSC2 CTNNB1 TACSTD2 RPS6KB1 EIF4E TES B3GAT1 PLAU KRT19
ASPSCR1 CFAP74 CYS1 PDPN MMP1 PPP2CB TP53 FRS2 KDR DVL1 TNS1 KRT83 BAD TNFRSF8 NHERF1 PGR RECK MMP2 SOX2 CD68 HGS HIC1 NT5E RARRES2 MIR31
MIR222 CD34 PYGB SETD1A PYGL STAT3 MMP9 CHGA MTA1 MDM2 ACAN CNOT2 HDAC4 TNFRSF14 PYGM MLANA ETS2 SALL4 KRT1 SMUG1 PDCD4 KRT5 HDAC6 FGFR4 ANO1
FSCN3 HRAS PIK3CA NONO RDX CLEC3A CLEC2B B4GALT5 FOXO4 HAVCR1 FSCN2 PAX7 AMD1 SPHK1 SERPINA6 NOTCH1 CTSB CLEC10A CCL3 AQP1 ESR1 MC1R MAP2 EPCAM MKI67
FSCN1 SOX9 FHIT MMP14 PCNA SERPINE1 TIMP1
